# sulpiride

Organism: Homo sapiens
Source: DSigDB
Evidence: text mining of abstracts

Genes named with it (12):
- ACIN1 (apoptotic chromatin condensation inducer 1): PMID 20955808, 22713547, 23533468, 22426507, 20090902, 24464759
- GCH1 (GTP cyclohydrolase 1): PMID 24858686, 22910534, 21488084, 24477836, 20460122
- HTR4 (5-hydroxytryptamine receptor 4): PMID 23428810, 21854446, 20561555, 21925189, 21925189, 20434890
- MAOB (monoamine oxidase B): PMID 20875051, 24617015, 19961893, 22982254, 22982254, 22982254
- NONO (non-POU domain containing octamer binding): PMID 21055430, 24103377, 22885169, 24236888, 24236888
- OAT (ornithine aminotransferase): PMID 22595749, 20685770, 22885281, 23376414, 21628344, 21968140
- PRL (prolactin): PMID 22745189, 20172684, 18838500, 24021925, 22574794, 21521749
- RYR1 (ryanodine receptor 1): PMID 20854431, 21897053, 21897053, 23278119, 23278119, 21707617
- SLC25A20 (solute carrier family 25 member 20): PMID 23499959, 22426507, 23018804, 20144666, 24005109, 21925239
- SLC26A1 (solute carrier family 26 member 1): PMID 21659513, 22118659, 22116355, 23506885, 23506885
- SLC6A3 (solute carrier family 6 member 3): PMID 24858686, 21865468, 21611724, 21611724, 21925239, 21925189
- TACR2 (tachykinin receptor 2): PMID 20363294, 21570980, 24561069, 21521749, 22492051, 20850200
